Set: pdx1
Organism: Homo sapiens
Source: Harmonizome dataset GeneRIF Biological Term Annotations
Set type: biological term
Association: gene-biological term associations from literature-supported statements describing functions of genes
Measurement: association by literature curation
pancreatic and duodenal homeobox 1. The protein encoded by this gene is a transcriptional activator of several genes, including insulin, somatostatin, glucokinase, islet amyloid polypeptide, and glucose transporter type 2. The encoded nuclear protein is involved in the early development of the pancreas and plays a major role in glucose-dependent regulation of insulin gene expression. Defects in this gene are a cause of pancreatic agenesis, which can lead to early-onset insulin-dependent diabetes mellitus (NIDDM), as well as maturity onset diabetes of the young type 4 (MODY4). [provided by RefSeq, Jul 2008] (NCBI Entrez Gene Database, 3651)

Genes (42):
CEBPB, PPARG, NEUROG3, NR5A2, INHBB, ATF2, IAPP, MAPK14, SHH, AKT1, ISL1, FOXA2, NKX6-1, ACVR1C, KLF11, SREBF1, GSK3B, INS, IL1A, PDX1, MAFA, STK4, GIP, TRPC3, TFF1,
PBX1, FGF4, CDX2, MAFB, MAPK8, GCG, ATF3, FOXO1, PTCH1, NES, NEUROD1, PAX6, SHB, TRPC6, PASK, FABP1, TFF2
